PMC8168470-Table 5.xlsx-Casp-4 GSDMD up-GSE116347B16
Homo sapiens, Enrichr library Rummagene signatures

Study: PMC8168470, GSE116347
Set type: gene sets mined from supplementary tables of open-access papers
Resource: https://rummagene.com/

Labelled up (74):
LXN, PGAM1, HMGB2, CLIC4, PDIA6, THOP1, BLMH, FABP5, LMNB1, FABP5P3, PPIL1, FGL2, FLNB, GALE, TPM4, NUP37, RBBP7, GSTM4, ADPRH, PGK1, BCAT1, FEN1, OPTN, TKT, SRC,
RAN, CSRP1, RHOC, UPP1, NCF4, ANXA4, CASP3, NUCB1, GSTO1, HCLS1, PTGR1, ANXA2P2, NUDT5, CENPE, MMP9, ERO1A, GGH, CAPG, PGM2, GALM, AACS, ALDOA, ETFB, LDHA, LYN,
ATG7, BID, GRN, SNX2, PLEK, STMN1, ANXA2, TBCB, EEA1, GRHPR, GALK1, CD44, LMNA, PGAM4, LDLR, NCF2, ALDOC, COMT, DUT, NAMPT, PTMS, ICAM1, DNPH1, LRP1
